ademetionine
Homo sapiens, Probes & Drugs

Targets (19):
- GNMT (glycine N-methyltransferase): cofactor
- AMD1 (adenosylmethionine decarboxylase 1): cofactor; biochemical pActivity 4.22
- PCMT1 (protein-L-isoaspartate (D-aspartate) O-methyltransferase): biochemical pActivity 4.32
- MAT2A (methionine adenosyltransferase 2A): cofactor
- FFP: biochemical pActivity 4.5
- CBS (cystathionine beta-synthase): activator
- PRMT8 (protein arginine methyltransferase 8): biochemical pActivity 6.12
- CARM1 (coactivator associated arginine methyltransferase 1): biochemical pActivity 7.96
- PRMT1 (protein arginine methyltransferase 1): biochemical pActivity 5.62
- PRMT3 (protein arginine methyltransferase 3): biochemical pActivity 5.29
- COMT (catechol-O-methyltransferase): cofactor
- PNMT (phenylethanolamine N-methyltransferase): biochemical pActivity 5.12
- PRMT7 (protein arginine methyltransferase 7): biochemical pActivity 6.31
- KDR (kinase insert domain receptor): biochemical pActivity 4.71
- PRMT6 (protein arginine methyltransferase 6): biochemical pActivity 5.9
- WDR77 (WD repeat domain 77): biochemical pActivity 6.1
- MAT1A (methionine adenosyltransferase 1A): cofactor
- ADORA3 (adenosine A3 receptor): biochemical pActivity 6.76
- PRMT5 (protein arginine methyltransferase 5): biochemical pActivity 6.1
